Transcription factor: ZNF256 (zinc finger protein 256)
Species: Homo sapiens
Database: ChEA3 tissue library, upper GI
Content: genes co-expressed with the factor in samples of this tissue

Co-expressed genes (300):
HNRNPA1P10, AC098824.6, OR7E128P, RNF103-CHMP3, LUZP4P1, RP11-420A21.1, KRTAP5-11, RP11-382N13.1, NPM1P6, RPS2P44, AC016909.2, AC005722.4, MAPK6P2, RPL7AP26, GOT1L1, RP5-1065J22.2, RP11-1396O13.2, SEL1L2, FOXL2, RPL7P53, FCF1P6, VN2R3P, H3P44, PNPT1P1, FAR2,
S1PR5, HIGD1AP17, TNXA, H2BC3, GLUD1P3, RPS15AP3, PLSCR2, SHISA6, ATP13A3, RBM8B, BTF3P8, FCRL3, EFR3A, TEKT4P2, ZNF717, RP11-389O22.5, LMBRD2, ZNF705A, RP11-486G15.1, PIK3R6, RP11-478C6.2, FAM117A, RPL23AP53, LRRC37A17P, RP11-190C22.1,
RPL21P28, FAM151A, RP11-488L18.4, MYADM, HMG20A, AGPAT3, ALKBH1, ZNF81, KAT6A, FLI1, TSPAN33, LPXN, CXorf49, CXorf49B, PTPRH, KCNJ8, UGT2B10, TRPV6, UPK1A, LRRC37A6P, RPSAP28, C1RL, CTD-3088G3.8, RP11-697N18.3, RP11-80I15.1,
GLT8D1, MRPS2, AC243587.1, HMGN2P5, KLRA1P, RHOBTB2, POLDIP2, R3HDM2, BMS1, AC090958.5, RP11-134G8.6, SLC17A8, SMURF2P1, OTOA, PRSS55, NIPA2, ZNF512, OS9, TSHR, PPP3CC, STPG2, NME1-NME2, SUV39H1, ZNF701, PA2G4P4,
UGT2B4, KRT73, GOLM2, PDPK2P, ADGRG3, TAT, RP11-727A23.1, IQGAP3, RP4-614O4.11, CCL26, HCG4P7, LRRC32, RP11-381O7.3, DCP1A, STRIP1, NDUFV2P1, APBB1IP, MYLK2, ILK, C17orf75, VPS11, GS1-259H13.13, SVIL2P, IFNWP19, AC068279.3,
ST6GALNAC6, AC093724.2, NOMO1, GAPDHS, RP11-27I1.4, FAM91A3P, MMADHC, ERLEC1P1, CPSF1P1, PHB1, SPATS1, WASHC2FP, ZBTB45P2, PZP2P, MAPKBP1, KRT8P46, RELT, NBEAP3, RP11-495P10.10, CSAG3, HNRNPA1P7, NOL10, RPL12P19, NLRP3P1, DUXAP8,
TUBA3D, ZRANB1, RP11-496I2.5, TP53TG3D, AC012501.3, TRIM17, RNF2P1, IGHE, CYP27B1, KRT18P7, ACTG1P10, LA16C-60H5.7, SPTLC1P1, RP11-496H1.1, CICP16, TRGV4, RP11-262H14.11, NBPF7P, RP11-752G15.4, ZNF705EP, ULK4P2, KCNJ4, RP11-274B21.2, ZNF550, RP11-73B2.6,
CDRT15P1, AC010547.9, FGL1, RP11-10K17.3, BMS1P3, LMOD1, CYP19A1, LRRC37A15P, RP11-702H23.2, RP11-723O4.3, C1QTNF3-AMACR, AL589743.1, HPD, RP11-50E11.2, CDRT15, RP11-618P13.1, RP11-274B21.13, TUBA3E, YAP1, PPP1R2P4, VWFP1, TTN, RP11-55J15.2, TSSK1B, ZBTB32,
RP11-392E22.5, SERTM2, XXBAC-BPG181B23.6, KLF17P2, RP11-343C2.9, AC027682.1, CPO, OR6E1P, KRT18P12, RP11-58C22.1, AC010642.2, CACNA1S, PCBP2P1, RP11-346M5.1, TMSB4XP6, RP11-690I21.3, AL450992.6, CTC-471F3.5, KLF2P4, DAPP1, ALDH18A1, PPP1R2, RAET1L, RP11-404P21.9, RPL23AP1,
SAA2-SAA4, EIF4BP2, TSSK2, SAA4, PHB1P9, AP002884.2, BMS1P2, RP11-69H7.2, KRT18P60, RP11-119F19.4, OR5BK1P, RP11-96A1.4, RP11-192N10.2, UBE2L4, RP11-193F5.4, OR2C3, SPDYE2B, RP11-645C24.4, IMPA1P1, SNX18P26, CTD-2331H12.5, MYH2, CLDN34, OR8T1P, DPYS,
OR52V1P, SAA1, GPR79P, TRBV27, HNRNPA1P15, RP11-369J21.13, CH17-478G19.2, MYBPC1, REG3G, CTD-2547E10.6, AP005242.1, DEFB109B, RP5-1173I20.1, TRGV5, WHR1B, OR5BT1P, RP5-1065J22.4, RP11-885B4.2, KCNK4, CTD-2285G11.1, AC114737.3, RP11-1036E20.7, DDIT4L, IFITM4P, SIGLEC22P,
RNY4P13, ADAM21, RP11-141C7.5, MRPS6P2, XXBAC-BPG32J3.20, RP11-84A14.6, RP11-403I13.9, BMS1P7, AQP2, RSU1P3, PPP1R2P1, GCSHP3, AC096579.13, CAPN3, PRSS51, ACOT6, CYP4F23P, CYP4F25P, AGAP13P, CYP4A26P, RP11-1221G12.2, TRGV2, AC018804.6, ANKRD20A17P, C5orf67
